microRNA set: GO0050877 neurological system process
Species: Mus musculus
Database: miEAA, miRWalk GO mature

microRNAs (16):
- mmu-miR-17-5p
- mmu-miR-34b-5p
- mmu-miR-7b-5p
- mmu-miR-541-5p
- mmu-miR-181a-5p
- mmu-miR-124-3p
- mmu-miR-758-3p
- mmu-miR-362-5p
- mmu-miR-324-3p
- mmu-miR-190a-5p
- mmu-miR-136-5p
- mmu-miR-451a
- mmu-miR-9-5p
- mmu-let-7b-5p
- mmu-miR-340-5p
- mmu-miR-223-3p
